Organism: Mus musculus
Source: Gene Ontology annotations
Aspect: biological process
Evidence codes: IEA electronic annotation

Genes annotated directly (1):
- Cdt1: involved in, IEA

Further genes annotated to more specific terms (33):
E2f8, Fbxo5, Lig3, Tipin, Gmnc, Mettl4, Ager, Cdc7, Gmnn, Ciz1, Zmpste24, Endog, Wrnip1, Aicda, Cdk2, Atg7, Kat7, E2f7, Ilkap, Timeless, Dbf4, Fgfr1, Senp2, Mtnap1, Dynll1,
Mcidas, Ssbp1, Wiz, Atrx, Nuggc, Dach1, Ino80, Ticrr

GO term: regulation of DNA-templated DNA replication
Any process that modulates the rate, frequency, or extent of DNA-templated DNA replication, the process in which new strands of DNA are synthesized.
Identifier: GO:0090329
Synonyms: regulation of DNA-dependent DNA replication
Parent terms: is a regulation of DNA replication
Regulates: regulates DNA-templated DNA replication
Child terms with annotated genes: regulation of DNA-templated DNA replication initiation (9); regulation of DNA endoreduplication (4); regulation of nuclear cell cycle DNA replication (13); regulation of mitochondrial DNA replication (6); negative regulation of DNA-templated DNA replication (8); positive regulation of DNA-templated DNA replication (15)
